Organism: Macaca mulatta
Source: Gene Ontology annotations
Aspect: molecular function
Evidence codes: IEA electronic annotation

Genes annotated directly (1):
- PHB1 (prohibitin 1): enables, IEA

GO term: complement component C3a binding
Binding to a C3a product of the complement cascade.
Identifier: GO:0001850
Parent terms: is a complement binding
